# CNOT7

Organism: Homo sapiens
Source: Enrichr library BioPlex 2017
Set type: proteins that physically interact with the named protein or belong to its complex
Resource: http://bioplex.hms.harvard.edu/

Genes (20):
- BTG3 (BTG anti-proliferation factor 3)
- CAPZA2 (capping actin protein of muscle Z-line subunit alpha 2)
- CNOT1 (CCR4-NOT transcription complex subunit 1)
- CNOT10 (CCR4-NOT transcription complex subunit 10)
- CNOT11 (CCR4-NOT transcription complex subunit 11)
- CNOT12 (CCR4-NOT transcription complex subunit 12)
- CNOT2 (CCR4-NOT transcription complex subunit 2)
- CNOT3 (CCR4-NOT transcription complex subunit 3)
- CNOT6 (CCR4-NOT transcription complex subunit 6)
- CNOT6L (CCR4-NOT transcription complex subunit 6 like)
- CNOT9 (CCR4-NOT transcription complex subunit 9)
- GADD45B (growth arrest and DNA damage inducible beta)
- MMP7 (matrix metallopeptidase 7)
- NANOS2 (nanos C2HC-type zinc finger 2)
- PURB (purine rich element binding protein B)
- RAVER1 (ribonucleoprotein, PTB binding 1)
- RIBC1 (RIB43A domain with coiled-coils 1)
- TEX13A (testis expressed 13A)
- TOB1 (transducer of ERBB2, 1)
- TOB2 (transducer of ERBB2, 2)
